Transcription factor: ZSCAN12 (zinc finger and SCAN domain containing 12)
Species: Homo sapiens
Database: ChEA3 tissue library, osteoblast
Content: genes co-expressed with the factor in samples of this tissue

Co-expressed genes (300):
USP22, ZSCAN31, ZNF484, KRABD2, N4BP2, ZNF805, ZSCAN23, KLHL11, ZNF510, KDM5A, PAPOLG, RNF169, DSE, MGA, CAND1, ZZZ3, ZNF792, SMG1P1, IPO8P1, ZNF782, MTMR4, TBL1XR1, POU2F1, SHPRH, ATAD2B,
ZNF772, FRS2, ECPAS, PIKFYVE, ZNF776, HSPD1P11, FBXO38, RP11-1415C14.4, LGR6, PMS2, AC092835.2, BIRC6, RBM15, MED13L, EML4, SOX4, H2AC15, SMAD4, ZNF460, UBR5, RP11-525G12.1, SETMAR, PPP6R3, SMG1P3, SETDB1,
ZBED6, AC092881.1, ZNF552, GABPB1, KRT18P31, CSPG4P11, RP13-461N9.2, RP11-666A8.11, TRAJ5, CCDC7, AC074375.1, PARD3, RP3-453I5.2, ERCC6L2, SUMO2P14, BRWD1, TAS2R9, SMG1P4, PCNAP1, MCM9, H2AC20, COX6CP15, AC000367.1, RP11-484L7.2, RICTOR,
RP11-410C4.2, RP11-307N16.6, POMK, H4C2, IGHV2-5, HLA-Z, RP11-631M6.3, PHB1P2, IGKV1-5, RP11-98J23.2, RP4-777G9.1, OR52D1, RP11-8L18.3, LRBA, ANKRD36C, EIF2S3, ELF2, ILF2P1, ELOBP4, KCNJ13, TAS2R8, OR7E13P, NBAS, DAOA, RAB37,
OR7E2P, RPL9P16, KLHL24, WASHC4, ATG2B, STON2, RP11-272L13.2, RPL17P17, ZNF8-ERVK3-1, ZNF551, RP11-505P4.5, AQR, RP11-272L13.4, ZBTB33, HSBP1P1, SNRK, HERC1, MED13, BNC2, H4C4, RP11-176H8.1, SNRPGP18, TAS2R31, RP11-532F6.2, GPR22,
LARP4P, B3GAT1, RP1-102G20.4, CTNNB1, CFL1P3, CTD-2008O4.1, KANSL1L, AC007327.6, H4C5, DENND4C, RP11-351O1.4, GPC6, RP11-397P13.6, PM20D1, KIAA0825, H2AC7, MAPK14, ASB7, CTD-2381F24.1, RPS26P21, RP11-277I20.2, KRT18P60, REPS1, RTL1, AIMP1P1,
FBXO21, RP11-767L7.1, NUP133, TCP11L2, ACACA, LINGO3, RPL26P9, RP11-486G15.1, KIF27, SAMM50P1, ZNF624, HIPK3, AC005086.3, PSAPL1, CTB-159G17.4, ZBTB10, RPS20P15, JMJD1C, RPS16P5, CSNK1A1, TAS2R46, NRIP1, PALS2, ATM, MIB1,
WDR35, NUTM2B, ZNF451, RP11-420B22.2, MATCAP2, TRIM17, FAM204CP, TIGD1, RP11-3K24.3, IGHV4-34, BLTP1, RP11-5N19.3, VPS13D, FZD3, DUTP7, RP11-317B17.4, APOBEC4, OR2A2, NFU1P2, INVS, KLHL8, STXBP5, SWT1, RP11-506H20.2, BMS1P7,
TRAPPC2P2, ZNF586, RP11-322D14.1, MTRNR2L10, RP11-445J14.1, AASS, RPL36AP48, RP11-201O14.1, LINS1, SETX, SLC25A47P1, CHCHD4P5, ERBIN, RP11-124L9.1, SLCO4C1, MTCO1P19, CTC-527H23.1, RP5-916O11.3, KRT8P46, MIER3, PGBD2, RIMBP3C, B3GALNT2, OR7E159P, CEP192,
ACAP2, PARGP1, RP11-193I22.2, RP11-1195F20.7, AC069213.4, H2AC21, PCDHGB9P, APPBP2, MTRNR2L13, NDUFB4P1, RALGAPA1P1, GSTA10P, SLC35E2A, PRDM5, DPY19L1P2, H4C16, RP11-354B3.1, VPS13C, AC004945.1, ANKRD36, AC022819.1, RPS3AP42, AP000857.2, TAS2R50, OMG,
PLCG2, ZBTB20, KLRC1, ZNF286A, DUSP12P1, MARK2P8, GAPVD1, AMFR, TAS2R63P, TECRL, RP11-81B10.2, DYRK1A, RP5-879K22.1, MTRNR2L8, AP000769.1, SLC30A7, MTRNR2L1, ARID2, OR3D1P, STK17B, UHRF2P1, RPS26P5, ZNF587B, AC083875.2, ZNF221,
CEP85L, H4C6, RP11-154D3.1, GS1-115G20.2, ATF7IP, RP11-21M7.2, CCNT1, RIF1, RBBP5, BMS1P22, OR10AA1P, CHD4, ZNF184, RP11-767L7.2, RSBN1L, SHOC1, CCDC144CP, FAM185A, FZD5, RBM12B, FNIP1, RPL18P10, HLA-DPB2, KATNBL1P2, RP11-95I19.2
